Organism: Homo sapiens
Source: DisGeNET, all sources
Class: Sign or Symptom

Score 0.3 or more (84):
TRPV1 TNF IL1B GDNF HMGB1 IL1RN IL10 OPRM1 P2RX3 PNOC PRKCE MAPK8 CCL2 TAC1 P2RX2 ADM AGER AGT AIF1 ALOX12 ALOX5 AVP BDKRB1 BDKRB2 CACNA2D1
CALCA CAMK2A CCKBR CNR1 CNR2 COMT CRHR1 CSK DRD3 EDN1 FOS GFAP GRIN1 GRIN2B HOXD1 HTR2A IGF1 IL1A IL6 CXCL8 INSR ITGA2 KNG1 MC1R MMP3
MPZ NGF NOS1 NOS2 NTF3 TNFRSF11B PDYN PRKCG PRKCZ MAPK1 MAPK3 MAPK7 MAPK9 PTGER1 PTGS1 PTGS2 PTHLH RAF1 SCN10A SPARC SYN2 TACR1 THBD VIP CACNA1H
TRPA1 CARTPT MFN2 PROKR1 SCN11A GAL SLC12A5 TRPV4 PROK2

Score below 0.1, mostly text-mined (70):
ITIH4 XIST BDNF CDK5 F2RL1 P2RX4 P2RX7 ADRB2 ANXA3 CASP3 CAV3 CCR1 CSF1 CYP17A1 DNMT1 DNMT3A EPHA3 EZH2 GAD2 GJA1 FFAR1 NR3C1 HLA-C IL4 ITGAM
ITGB2 KDR P2RX1 P2RX5 P2RY1 P2RY2 PPP5C PPT1 PRKAA1 PRKAA2 PRKAB1 PTPN1 S100A9 SLC4A3 TAT TLR4 NR2C2 VEGFA SOCS3 P2RX6 ASIC3 PTGES ARHGEF10 AKT3 SIGMAR1
CARM1 SIRT1 BRD4 SULT4A1 MTBP NAAA SENP1 ABHD6 HCN3 P2RY12 TRPM8 NEAT1 KCNK18 HCN1 MIR150 MIR206 MIR381 MIR448 MIR451A P2RX5-TAX1BP3

Disease: Hyperalgesia, Thermal
UMLS: C0751214
